Human alphaherpesvirus 2 tegument protein VP22 (gene: UL49)
Homo sapiens, Enrichr library Virus-Host PPI P-HIPSTer 2020

Set type: human proteins that interact, or are predicted to interact, with a virus or viral protein
Resource: http://phipster.org/

Genes (116):
A8MQB9 ACAP2 ACTA1 ACTA2 ACTB ACTC1 ACTG1 ADNP2 AGAP1 ANKAR ANKRD20A1 ANKRD20A5P ANKRD23 ANKRD24 ANKRD30BL ANKRD36B ANKRD37 ANKRD49 ANKRD61 ANKRD66 ANKS1B APP ASB16 ASB18 ASB4
BAIAP2L2 BARD1 CCDC87 CDK2 COX4I1 COX6B1 CUL4A CUL4B CUL5 DMBX1 EP300 ESR1 EZR GRB2 H2BC21 H4C1 HOXC5 HSPA4 ILK ISG15 MAFG MEIS1 MEIS3 MEIS3P1 MEIS3P2
MSN MTPN NEDD8 NFKB1 NFKB2 NOTCH1 OGT PIK3R3 POTEE POTEF POTEI POTEJ POTEKP PPID PPP1R12A PPP1R16A PPP1R27 PROP1 PRPF40A PSME2 PSME3 RAD23B RHOG RPS13 RPS27A
SF3A1 SFN SGTA SH3GL1 SPTBN1 SRC ST13 STAT1 STAT3 STIP1 STK3 STUB1 STX11 SUMO2 TARS1 TCERG1 TLN1 TNNI3 TPM1 TRIM28 UBB UBC UBD UBL4A UBQLN3
UHRF1 UHRF2 UQCR11 USH1G YWHAB YWHAE YWHAG YWHAH YWHAQ YWHAZ ZKSCAN1 ZKSCAN8 ZNF24 ZNF445 ZSCAN10 ZSCAN30
